Organism: Mus musculus
Source: Gene Ontology annotations
Aspect: molecular function
Evidence codes: IBA biological aspect of ancestor; IEA electronic annotation; IMP mutant phenotype; ISO sequence orthology; ISS sequence or structural similarity

Genes annotated directly (2):
- Pcyox1: enables, IMP PMID:12151402; IEA; ISS; IBA; 1 more
- Pcyox1l: enables, IEA; ISS; IBA; ISO

GO term: prenylcysteine oxidase activity
Catalysis of the reaction: S-prenyl-L-cysteine + O2 + H2O = a prenal + L-cysteine + H2O2.
Identifier: GO:0001735
Parent terms: is a oxidoreductase activity, acting on a sulfur group of donors, oxygen as acceptor
Child terms with annotated genes: farnesylcysteine lyase activity (2)
